PMC3564263-msb201265-s14.xls-Sall4 Up-HSPA2
Homo sapiens, Enrichr library Rummagene signatures

Study: PMC3564263
Set type: gene sets mined from supplementary tables of open-access papers
Resource: https://rummagene.com/

Labelled up (93):
GRINA RIPK4 MTMR3 AHCTF1 ZDHHC24 GIT2 GCNT2 TCL1A FGF4 SNX13 RNF19A MAMDC2 SP3 MACROD2 CDC42SE2 TMEM164 MFAP3 NR6A1 TESK2 PDGFRL FCHSD2 LRBA SLC37A3 FOXO1 CPSF6
ELAVL2 UBE2A CTTNBP2NL RYK FEM1B PRMT2 NPEPPS DDIT4L RDX SAP30 RABGEF1 USP29 KPNA6 PARD3 TMIGD1 CCNI ZFP36L2 FUNDC1 FZD7 SESN3 PACSIN2 SESN2 FRS2 ZMYND11 FRAT2
IGF2BP3 NFE2L2 AUTS2 GNG12 TFDP2 EBAG9 KLHL8 CDC37L1 DR1 CLCN3 RNF103 ARF6 RAPGEF5 ABL2 HIC1 LDHB EXTL3 PIK3R3 RHOBTB2 GLCCI1 ANKRD13C EIF4E3 ANGEL2 PPP3CB RWDD2A
NEO1 KLF17 ANKRD54 ARID2 RHOV PIGU PDK1 GTF2I RREB1 GLIS3 NR2F2 SMCR8 PHC2 DYRK3 CAPN7 CTSA SH3KBP1 CRK
